microRNA set: GGGUUGA
Species: Arabidopsis thaliana
Database: miEAA, miRBase Seed family mature

microRNAs (3):
ath-miR398c-5p, ath-miR398b-5p, ath-miR5653
